Curated Gene Ontology annotations of one organism
Evidence codes: EXP inferred from experiment

extracellular region (cellular component, GO:0005576)
- P0DQX6 (Codesane): located in, EXP PMID:25123582

Organism: Colletes daviesanus
